CKAP4 (Homo sapiens): relations recorded in MSigDB transcription factor motif sets

CKAP4 has its expression controlled by CEBPB; FOXD3; FOXO4; GTF2A1; GTF2A2; HNF4A; LEF1; MEIS1; NF1; NR2F2; SRY; ZNF384.